# inositol-1,3,4,5-tetrakisphosphate 6-kinase activity

Organism: Rattus norvegicus
Source: Gene Ontology annotations
Aspect: molecular function
Evidence codes: IDA direct assay; IEA electronic annotation; ISO sequence orthology; ISS sequence or structural similarity

Catalysis of the reaction: 1D-myo-inositol 1,3,4,5-tetrakisphosphate + ATP = 1D-myo-inositol 1,3,4,5,6-pentakisphosphate + ADP + H+.

Genes annotated directly (2):
- Itpk1 (inositol-tetrakisphosphate 1-kinase): enables, IEA; ISO
- Ipmk (inositol polyphosphate multikinase): enables, IDA PMID:15528195; ISS; ISO

Identifier: GO:0000825
Synonyms: inositol 1,3,4,5-tetrakisphosphate 6-kinase activity
Parent terms: is a inositol tetrakisphosphate kinase activity
